# abnormal liver development

Organism: Mus musculus (genes given as human orthologs)
Source: Harmonizome dataset MPO Gene-Phenotype Associations
Set type: phenotype
Association: gene-phenotype associations from phenotyping studies of knockout mice
Measurement: association by various assays depending on phenotype

any anomaly in the differentiation of the bile-secreting organ that is important for detoxification, for fat, carbohydrate, and protein metabolism, and for glycogen storage (Mammalian Phenotype Ontology, MP_0000596)

Genes (46):
ADAR, ARF6, BMP4, CBFB, DNM1L, ELOA, FAM20B, FGFR2, GATA6, GIMAP1-GIMAP5, HHEX, HLX, ICMT, JUN, KLF6, KMT2A, LIG1, MAP2K4, MBTD1, MECOM, MED1, MEN1, MET, MSX1, MYB,
MYCN, NCOA6, NF1, NPRL3, PBX1, PDX1, PEX11B, PKD2, PKHD1, PKNOX1, PROX1, PTK2, PTPN12, RAPGEF2, RXRA, SLC20A1, TGFB1, TGFBR3, UBC, WT1, XBP1

Link: http://www.informatics.jax.org/searches/Phat.cgi?id=MP:0000596
